Organism: Schizosaccharomyces pombe
Source: Gene Ontology annotations
Aspect: biological process
Evidence codes: IC inferred by curator

Genes annotated directly (1):
- suc22 (ribonucleotide reductase small subunit Suc22): involved in, IC

Further genes annotated to more specific terms (3):
cdc22, hal3, tmp1

GO term: pyrimidine deoxyribonucleoside triphosphate biosynthetic process
The chemical reactions and pathways resulting in the formation of pyrimidine deoxyribonucleoside triphosphate, a compound consisting of a pyrimidine base linked to a deoxyribose sugar esterified with triphosphate on the sugar.
Identifier: GO:0009212
Synonyms: pyrimidine deoxyribonucleoside triphosphate anabolism; pyrimidine deoxyribonucleoside triphosphate biosynthesis; pyrimidine deoxyribonucleoside triphosphate formation; pyrimidine deoxyribonucleoside triphosphate synthesis
Parent terms: is a pyrimidine nucleoside triphosphate biosynthetic process; is a pyrimidine deoxyribonucleoside triphosphate metabolic process
Child terms with annotated genes: dTTP biosynthetic process (3)
